# 2-polyprenylphenol 6-hydroxylase activity

Organism: Escherichia coli K-12
Source: Gene Ontology annotations
Aspect: molecular function
Evidence codes: IBA biological aspect of ancestor; IEA electronic annotation; IMP mutant phenotype

Catalysis of the reaction: a 2-(all-trans-polyprenyl)phenol + NADPH + O2 + H+ = a 3-(all-trans-polyprenyl)benzene-1,2-diol + NADP+ + H2O.

Genes annotated directly (1):
- ubiI (2-octaprenylphenol 6-hydroxylase): enables, IMP PMID:23709220; IEA; IBA

Identifier: GO:0019168
Parent terms: is a oxidoreductase activity, acting on paired donors, with incorporation or reduction of molecular oxygen, NAD(P)H as one donor, and incorporation of one atom of oxygen
